# establishment of epithelial cell polarity (GO:0090162)

Organism: Drosophila melanogaster
Source: FlyEnrichr library GO Biological Process GeneRIF
Set type: genes linked to the term through PubMed papers that mention both

Genes (14):
Atg6, cno, crb, dsh, Galphao, kermit, mys, Nek2, Patj, Pi3K59F, Rap1, scb, Uvrag, Vang
